Pruritus on foot
Homo sapiens, Human Phenotype Ontology gene annotations

Pruritus is an itch or a sensation that makes a person want to scratch. This term refers to an abnormally increased sensation of itching over the skin of the foot.

Identifier: HP:0030900
Synonyms: Itchy feet; Itchy foot
Parent terms: is a Pruritus

Genes with this phenotype in their diseases (4):
- ABCB11 (ATP binding cassette subfamily B member 11): Intrahepatic cholestasis of pregnancy (ORPHA:69665, occasional)
- ABCB4 (ATP binding cassette subfamily B member 4): Intrahepatic cholestasis of pregnancy (ORPHA:69665, occasional)
- ATP8B1 (ATPase phospholipid transporting 8B1): Intrahepatic cholestasis of pregnancy (ORPHA:69665, occasional)
- NR1H4 (nuclear receptor subfamily 1 group H member 4): Intrahepatic cholestasis of pregnancy (ORPHA:69665, occasional)
